neurodegeneration with brain iron accumulation 2B
Drosophila melanogaster, Alliance of Genome Resources disease annotations

A neurodegeneration with brain iron accumulation that has material basis in autosomal recessive inheritance of mutation in the PLA2G6 gene on chromosome 22q13.1.

Identifier: DOID:0110736
Synonyms: atypical neuroaxonal dystrophy; NBIA2B; Neurodegeneration With Brain Iron Accumulation, PLA2G6-Related
Parent terms: is a autosomal recessive disease; is a neurodegeneration with brain iron accumulation
Evidence codes: IEA electronic annotation

Associated genes (1):
- iPLA2-VIA (calcium-independent phospholipase A2 VIA): implicated via orthology, IEA based on PLA2G6 (Hsa)
